sensory processing (GO:0050893)
Caenorhabditis elegans, WormEnrichr library Coexpression Predicted GO Biological Process 2018

Set type: genes predicted for the term from their co-expression with genes already linked to it

Genes (200):
aat-5, abts-3, acr-12, acr-19, acr-2, acy-2, aex-3, aex-6, amt-3, avr-14, avr-15, bug-1, cab-1, cal-4, camt-1, cat-1, cca-1, ccb-1, cccp-1, cdka-1, ceh-18, ceh-24, cha-1, che-12, cho-1,
ckk-1, ckr-2, clip-1, cmk-1, cpna-4, cpna-5, cwp-5, daf-37, daf-5, dgk-1, dkf-2, dlk-1, dop-1, dop-2, dop-3, dop-5, dyn-1, eat-4, egl-10, egl-2, egl-21, egl-23, egl-3, egl-36, egl-47,
egl-8, F10E7.9, F21D12.3, F54C9.7, flp-1, flp-12, flp-18, flp-7, flp-9, frm-3, gar-1, gar-2, gbb-1, gbb-2, gcy-15, glc-3, glr-1, glr-3, glr-5, gnrr-4, gpa-14, gpa-2, gpa-3, gpa-7, gpcp-1,
grk-2, hif-1, ida-1, irk-1, jnk-1, jph-1, K09E9.4, K11H12.9, kcc-2, kcnl-2, kin-1, kin-2, klu-1, klu-2, kvs-1, lgc-30, lgc-37, lgc-38, lgc-39, lgc-41, lgc-46, lgc-50, lgc-56, lgc-57, lgc-58,
lin-14, lite-1, lron-14, M03C11.1, madd-4, marc-5, mec-1, mec-18, mec-4, mec-7, mec-9, mgl-2, mgl-3, mod-1, nca-2, ncx-4, nhr-6, nlp-1, nlp-14, npr-16, npr-18, npr-27, npr-28, npr-3, odr-10,
odr-3, olrn-1, pde-1, pde-3, pde-4, pdfr-1, plc-1, ptl-1, qui-1, rab-3, rab-37, rbf-1, rga-6, rimb-1, sad-1, saeg-1, sbt-1, ser-2, ser-3, ser-4, ser-7, slo-2, snet-1, sng-1, snn-1,
snt-1, snt-3, snt-4, snt-5, snt-7, sol-1, sta-1, sulp-1, syd-1, tag-180, tax-6, tbc-16, tbc-18, tbc-8, tmc-1, tom-1, tpa-1, trk-1, trp-1, trp-2, twk-17, twk-29, twk-43, twk-7, tyra-2,
tyra-3, ubc-17, ubc-21, unc-10, unc-103, unc-104, unc-13, unc-14, unc-16, unc-17, unc-18, unc-2, unc-25, unc-31, unc-36, unc-41, unc-43, unc-47, unc-58, unc-64, unc-7, unc-77, unc-79, unc-80, unc-9
